Organism: Homo sapiens
Source: Harmonizome dataset GO Biological Process Annotations 2015
Set type: biological process

Genes (11):
GNS, LUM, HEXB, KERA, PRELP, GLB1, OGN, OMD, GALNS, FMOD, HEXA

Gene list: keratan sulfate catabolic process
The chemical reactions and pathways resulting in the breakdown of keratan sulfate, a glycosaminoglycan with repeat units consisting of beta-1,4-linked D-galactopyranosyl-beta-(1,4)-N-acetyl-D-glucosamine 6-sulfate and with variable amounts of fucose, sialic acid and mannose units; keratan sulfate chains are covalently linked by a glycosidic attachment through the trisaccharide galactosyl-galactosyl-xylose to peptidyl-threonine or serine residues. (Gene Ontology, GO_0042340)
Link: http://amigo.geneontology.org/amigo/term/GO:0042340
